NUMA1 (Homo sapiens): relations recorded in curated interaction databases

NUMA1 interacts with AARS1 (HPRD) [PMID 16263121]; ABCE1 (BioGRID) [PMID 25659154]; ABRAXAS2 (BioGRID) [PMID 26195665]; ACE2 (BioGRID) [PMID 36057605]; ACTC1 (BioGRID) [PMID 30890647]; ACTG1 (HPRD) [PMID 16263121]; ACTL6A (BioGRID) [PMID 35271311]; ACTN1 (HPRD) [PMID 16263121]; ACTR1A (BioGRID/HPRD) [PMID 10504299]; ADAR (BioGRID) [PMID 32433965]; ADARB1 (BioGRID) [PMID 32433965]; ADNP (BioGRID) [PMID 35271311]; AGR2 (BioGRID) [PMID 30575818]; AHCTF1 (BioGRID) [PMID 35271311]; ALDOA (HPRD) [PMID 16263121]; ALK (IntAct) [PMID 14968112]; ALYREF (IntAct/BioGRID) [PMID 30833792]; ANAPC7 (BioGRID) [PMID 35271311]; ANLN (BioGRID) [PMID 31586073]; APBB1 (IntAct) [PMID 24284412]; APEX1 (BioGRID) [PMID 34079125]; APOBEC3C (BioGRID) [PMID 35271311]; AR (BioGRID) [PMID 35785414]; ARHGAP44 (BioGRID) [PMID 32203420]; ARHGEF1 (IntAct/BioGRID) [PMID 23665171, 32203420].
NUMA1 interacts with ASF1A (BioGRID) [PMID 34079125]; ASF1B (BioGRID) [PMID 35831314]; ASPM (IntAct/BioGRID) [PMID 26496610]; ASXL2 (BioGRID) [PMID 35271311]; ATAD2 (BioGRID) [PMID 35271311]; ATAD2B (BioGRID) [PMID 35271311]; ATF1 (BioGRID) [PMID 29884807]; ATG13 (BioGRID) [PMID 35271311]; AURKA (BioGRID) [PMID 32989298]; BANF1 (BioGRID) [PMID 19759913, 35271311]; BARD1 (BioGRID) [PMID 35271311]; BAZ1A (BioGRID) [PMID 35271311]; BAZ1B (BioGRID) [PMID 35271311]; BIRC3 (BioGRID) [PMID 30948266]; BIRC6 (IntAct/BioGRID) [PMID 30021884]; BMI1 (BioGRID) [PMID 24457600]; BRAP (IntAct/BioGRID) [PMID 23707952, 25820252]; BRCA1 (BioGRID) [PMID 25184681, 26831064]; BRCC3 (BioGRID) [PMID 26195665]; BRD1 (BioGRID) [PMID 35271311]; BRD2 (BioGRID) [PMID 30554943]; BRD3 (BioGRID) [PMID 30554943]; BRD4 (BioGRID) [PMID 26344197, 30554943, 31239290, 32416067, 35987950]; BRD7 (BioGRID) [PMID 35271311]; BRDT (BioGRID) [PMID 30554943].
NUMA1 interacts with BRPF1 (BioGRID) [PMID 35271311]; BTF3 (BioGRID) [PMID 33644029]; C9orf78 (BioGRID) [PMID 35241646]; CAMK1 (BioGRID) [PMID 35271311]; CAPZA1 (BioGRID) [PMID 35831314]; CAPZA2 (BioGRID) [PMID 35831314]; CAPZB (BioGRID) [PMID 35831314]; CBX1 (IntAct/BioGRID) [PMID 26496610]; CBX2 (BioGRID) [PMID 35271311]; CBX3 (BioGRID) [PMID 35271311]; CBX5 (BioGRID) [PMID 35271311]; CBX6 (IntAct/BioGRID) [PMID 21282530]; CBX8 (IntAct/BioGRID) [PMID 26496610, 35271311]; CCDC57 (IntAct/BioGRID) [PMID 23718855, 25416956]; CCDC8 (BioGRID) [PMID 24711643]; CCNB1 (BioGRID) [PMID 30674583]; CCND1 (BioGRID) [PMID 21654808]; CCNF (BioGRID) [PMID 33729478]; CDC16 (BioGRID) [PMID 35271311]; CDC27 (BioGRID) [PMID 35271311]; CDC73 (BioGRID) [PMID 26344197]; CDK2 (BioGRID) [PMID 21319273]; CDK6 (IntAct/BioGRID) [PMID 22094256]; CDK9 (BioGRID) [PMID 26209609]; CDYL (BioGRID) [PMID 35271311].
NUMA1 interacts with CFTR (IntAct) [PMID 36012204]; CHAMP1 (BioGRID) [PMID 35271311]; CHD3 (BioGRID) [PMID 28977666]; CHD4 (BioGRID) [PMID 28977666, 32744500, 35271311]; CHMP4B (BioGRID) [PMID 31586073]; CHRAC1 (BioGRID) [PMID 35271311]; CIT (BioGRID) [PMID 31586073]; CLNS1A (BioGRID) [PMID 35271311]; CNDP2 (BioGRID) [PMID 35271311]; CNPY3 (BioGRID) [PMID 36966971]; CRK (IntAct/BioGRID) [PMID 26496610]; CSDE1 (BioGRID) [PMID 35831314]; CTDSPL2 (BioGRID) [PMID 35271311]; CTNNB1 (BioGRID) [PMID 27684187]; CUL4A (BioGRID) [PMID 35271311]; CUL7 (BioGRID) [PMID 24711643]; DCAF15 (BioGRID) [PMID 31452512]; DCAF8L2 (BioGRID) [PMID 35487060]; DCTN1 (IntAct) [PMID 23921553]; DDB1 (BioGRID) [PMID 22939629, 35271311]; DDX10 (IntAct/BioGRID) [PMID 30021884]; DDX5 (BioGRID) [PMID 35831314]; DEPDC1B (IntAct/BioGRID) [PMID 32203420]; DISC1 (IntAct) [PMID 31413325]; DLST (BioGRID) [PMID 35831314].
NUMA1 interacts with DMBX1 (IntAct/BioGRID) [PMID 30021884]; DNAJB11 (BioGRID) [PMID 35831314]; DVL1 (BioGRID) [PMID 24469800]; DVL2 (BioGRID) [PMID 24469800]; DVL3 (BioGRID) [PMID 24469800]; DYNC1H1 (BioGRID) [PMID 26195665, 35831314]; DYNC1LI1 (BioGRID) [PMID 35831314]; DYNLL1 (BioGRID) [PMID 17172455]; E2F3 (IntAct) [PMID 22157815]; ECT2 (BioGRID) [PMID 22990118, 31586073]; EED (BioGRID) [PMID 24457600, 35271311]; EEF2 (HPRD) [PMID 16263121]; EFTUD2 (BioGRID) [PMID 28515276]; EHMT1 (BioGRID) [PMID 35271311]; EIF2B2 (BioGRID) [PMID 35271311]; EIF3E (BioGRID) [PMID 26344197]; EIF3H (BioGRID/HPRD) [PMID 16263121, 26344197]; EIF3I (BioGRID) [PMID 26344197]; EIF3L (BioGRID) [PMID 26344197]; EIF3M (HPRD) [PMID 16263121]; EIF5A (BioGRID) [PMID 35831314]; EIF5B (IntAct/BioGRID) [PMID 30021884]; EMC9 (BioGRID) [PMID 35271311]; EMILIN1 (BioGRID) [PMID 17609108]; EML3 (BioGRID) [PMID 35271311].
NUMA1 interacts with ENO1 (BioGRID) [PMID 22658674]; EP300 (BioGRID) [PMID 33742100]; EPB41 (BioGRID/HPRD) [PMID 10189366, 35271311]; EPB41L1 (BioGRID/HPRD) [PMID 10594058]; EPB41L2 (BioGRID/HPRD) [PMID 12239178, 35271311]; EPB41L3 (IntAct/BioGRID) [PMID 24366813, 33961781, 35271311]; ERG (BioGRID) [PMID 24591637]; ESR1 (IntAct/BioGRID) [PMID 21182205]; EWSR1 (BioGRID) [PMID 29884807]; EXOC1 (IntAct) [PMID 31413325]; EZH2 (BioGRID) [PMID 24457600, 27634302, 35271311]; FANCD2 (BioGRID) [PMID 31180492]; FASN (HPRD) [PMID 16263121]; FBXO28 (BioGRID) [PMID 35271311]; FBXW7 (BioGRID) [PMID 33658012]; FLNA (HPRD) [PMID 16263121]; FOXC1 (BioGRID) [PMID 34551306]; FOXO1 (BioGRID) [PMID 36964488]; FUS (BioGRID) [PMID 29884807]; GAPDH (HPRD) [PMID 16263121]; GLYR1 (BioGRID) [PMID 35271311]; GMCL1 (IntAct/BioGRID) [PMID 25416956]; GNAI1 (BIND/IntAct/HPRD) [PMID 15537540]; GNAI2 (HPRD) [PMID 16263121]; GOLGA6L2 (IntAct/BioGRID) [PMID 30021884].
NUMA1 interacts with GPATCH1 (IntAct) [PMID 30021884]; GPSM1 (IntAct/BioGRID) [PMID 26186194, 28514442, 33961781]; GPSM2 (BIND/IntAct/BioGRID/HPRD) [PMID 11781568, 15537540]; GRB7 (BioGRID) [PMID 34718347]; GTF2I (BioGRID) [PMID 35831314]; H1-0 (BioGRID) [PMID 35271311]; H1-1 (BioGRID) [PMID 30021884]; H1-10 (BioGRID) [PMID 35271311]; H1-3 (BioGRID) [PMID 35271311]; H2AC14 (BioGRID) [PMID 35271311]; H2AC18 (BioGRID) [PMID 35271311]; H2AC19 (BioGRID) [PMID 35271311]; H2AC21 (BioGRID) [PMID 35271311]; H2AC4 (BioGRID) [PMID 27248496]; H2AC6 (BioGRID) [PMID 35271311]; H2AC7 (BioGRID) [PMID 35271311]; H2AC8 (BioGRID) [PMID 27248496]; H2AX (BioGRID) [PMID 35271311]; H2AZ1 (BioGRID) [PMID 35271311]; H2BC10 (BioGRID) [PMID 34079125]; H2BC21 (BioGRID) [PMID 35271311]; H2BC26 (BioGRID) [PMID 35271311]; H2BC3 (BioGRID) [PMID 27248496]; H2BC4 (BioGRID) [PMID 34079125]; H2BC5 (BioGRID) [PMID 35271311].
NUMA1 interacts with H2BC6 (BioGRID) [PMID 34079125]; H2BC7 (BioGRID) [PMID 34079125]; H2BC8 (BioGRID) [PMID 34079125]; H3-3A (BioGRID) [PMID 35271311, 36089195]; H3-3B (BioGRID) [PMID 35271311, 36089195]; H3C1 (IntAct/BioGRID) [PMID 29568061, 34079125, 36089195]; H3C10 (IntAct/BioGRID) [PMID 29568061, 34079125, 36089195]; H3C11 (IntAct/BioGRID) [PMID 29568061, 34079125, 36089195]; H3C12 (IntAct/BioGRID) [PMID 29568061, 34079125, 36089195]; H3C13 (BioGRID) [PMID 35271311]; H3C14 (BioGRID) [PMID 35271311]; H3C15 (BioGRID) [PMID 35271311]; H3C2 (IntAct/BioGRID) [PMID 29568061, 34079125, 36089195]; H3C3 (IntAct/BioGRID) [PMID 29568061, 34079125, 36089195]; H3C4 (IntAct/BioGRID) [PMID 29568061, 34079125, 36089195]; H3C6 (IntAct/BioGRID) [PMID 29568061, 34079125, 36089195]; H3C7 (IntAct/BioGRID) [PMID 29568061, 34079125, 36089195]; H3C8 (IntAct/BioGRID) [PMID 29568061, 34079125, 36089195]; H4C1 (BioGRID) [PMID 27248496, 30804502, 35271311]; H4C11 (BioGRID) [PMID 27248496, 30804502, 35271311]; H4C12 (BioGRID) [PMID 27248496, 30804502, 35271311]; H4C13 (BioGRID) [PMID 27248496, 30804502, 35271311]; H4C14 (BioGRID) [PMID 27248496, 30804502, 35271311]; H4C15 (BioGRID) [PMID 27248496, 30804502, 35271311]; H4C16 (BioGRID) [PMID 27248496, 30804502, 35271311].
NUMA1 interacts with H4C2 (BioGRID) [PMID 27248496, 30804502, 35271311]; H4C3 (BioGRID) [PMID 27248496, 30804502, 35271311]; H4C4 (BioGRID) [PMID 27248496, 30804502, 35271311]; H4C5 (BioGRID) [PMID 27248496, 30804502, 35271311]; H4C6 (BioGRID) [PMID 27248496, 30804502, 35271311]; H4C8 (BioGRID) [PMID 27248496, 30804502, 35271311]; H4C9 (BioGRID) [PMID 27248496, 30804502, 35271311]; HDAC2 (IntAct) [PMID 26949739]; HDAC5 (BioGRID) [PMID 21081666]; HDLBP (BioGRID) [PMID 36244648]; HELLS (BioGRID) [PMID 35271311]; HELZ2 (IntAct/BioGRID) [PMID 30021884]; HMGA1 (BioGRID) [PMID 35271311]; HMGA2 (BioGRID) [PMID 36835656]; HMGB1 (IntAct/BioGRID) [PMID 29721183]; HMGN5 (BioGRID) [PMID 35271311]; HP1BP3 (BioGRID) [PMID 35271311]; HSP90AA1 (BioGRID) [PMID 16263121]; HSP90AB1 (IntAct/BioGRID/HPRD) [PMID 16263121]; HSPA1A (HPRD) [PMID 16263121]; HSPA1B (HPRD) [PMID 16263121]; HSPH1 (HPRD) [PMID 16263121]; IARS2 (HPRD) [PMID 16263121]; IFI16 (BioGRID) [PMID 25693804]; IMPDH2 (BioGRID) [PMID 35831314].
NUMA1 interacts with INTS3 (BioGRID) [PMID 35271311]; IPO5 (BioGRID) [PMID 35831314]; KAT6A (BioGRID) [PMID 35271311]; KAT7 (BioGRID) [PMID 35271311]; KATNAL2 (IntAct) [PMID 26929214]; KATNB1 (IntAct) [PMID 26929214]; KIF14 (BioGRID) [PMID 31586073]; KIF20A (IntAct/BioGRID) [PMID 26496610, 31586073]; KIF22 (BioGRID) [PMID 35271311]; KLC1 (BioGRID) [PMID 35831314]; KMT2A (BioGRID) [PMID 35271311]; KPNA2 (BioGRID) [PMID 31434716, 35271311]; KPNB1 (BioGRID) [PMID 26195665, 35271311]; KRT4 (IntAct/BioGRID) [PMID 30021884, 33961781]; KRT72 (BioGRID) [PMID 33961781]; KRT75 (BioGRID) [PMID 33961781]; KRT78 (BioGRID) [PMID 33961781]; KXD1 (BioGRID) [PMID 33961781]; LCOR (BioGRID) [PMID 35271311]; LDHA (HPRD) [PMID 16263121]; LGR4 (BioGRID) [PMID 24639526]; LIG3 (BioGRID) [PMID 35271311]; LIN28A (IntAct) [PMID 34816099]; LMNA (BioGRID) [PMID 22412018]; LOXL2 (BioGRID) [PMID 31409639].
NUMA1 interacts with LRPAP1 (IntAct/BioGRID) [PMID 30021884]; LRRC31 (BioGRID) [PMID 33005030]; LRRC59 (BioGRID) [PMID 32788342]; LRRFIP1 (IntAct/BioGRID) [PMID 30021884]; LRRK2 (IntAct) [PMID 23075850]; LRWD1 (BioGRID) [PMID 31160578]; LYPLA2 (IntAct/BioGRID) [PMID 30021884]; MACF1 (IntAct/BioGRID) [PMID 30021884]; MACROH2A1 (BioGRID) [PMID 35271311]; MACROH2A2 (BioGRID) [PMID 35271311]; MAP2K1 (BioGRID) [PMID 35271311]; MAP4K4 (BioGRID) [PMID 35271311]; MAPRE1 (BioGRID) [PMID 35271311]; MATR3 (IntAct/BioGRID) [PMID 26496610, 29884807]; MCM2 (BioGRID) [PMID 35271311]; MCM3 (BioGRID) [PMID 35271311]; MCM4 (BioGRID) [PMID 35271311]; MCM6 (BioGRID) [PMID 35271311]; MCM7 (BioGRID) [PMID 35271311]; MCMBP (BioGRID) [PMID 35831314]; MDC1 (BioGRID) [PMID 22990118, 35271311]; MDH1 (HPRD) [PMID 16263121]; MEAF6 (BioGRID) [PMID 35271311]; MED12 (BioGRID) [PMID 27684187]; MED19 (IntAct) [PMID 15175163].
NUMA1 interacts with MED9 (IntAct) [PMID 15175163]; MEN1 (BioGRID) [PMID 35271311, 35850772]; MKI67 (BioGRID) [PMID 35271311]; MLYCD (IntAct/BioGRID) [PMID 30021884]; MMEL1 (IntAct/BioGRID) [PMID 30021884]; MOV10 (BioGRID) [PMID 22658674]; MPHOSPH8 (IntAct/BioGRID) [PMID 26496610]; MRE11 (BioGRID) [PMID 35271311]; MRPL14 (BioGRID) [PMID 35831314]; MTA1 (BioGRID) [PMID 35271311]; MTF2 (BioGRID) [PMID 35271311]; MTHFD1 (HPRD) [PMID 16263121]; MYC (BioGRID) [PMID 29467282, 35013218, 36424410]; MYCN (BioGRID) [PMID 35013218]; MYG1 (HPRD) [PMID 16263121]; MYH9 (HPRD) [PMID 16263121]; MYO1E (BioGRID) [PMID 35271311]; NAA10 (BioGRID) [PMID 35831314]; NAA15 (BioGRID) [PMID 35831314]; NAA40 (BioGRID) [PMID 33916271]; NAGA (BioGRID) [PMID 35271311]; NANS (HPRD) [PMID 16263121]; NBN (BioGRID) [PMID 35271311]; NCBP1 (BioGRID) [PMID 35831314]; NCK1 (BioGRID) [PMID 35271311].
NUMA1 interacts with NCOA6 (BioGRID/HPRD) [PMID 12519782]; NCSTN (BioGRID) [PMID 22939629]; NDN (BioGRID) [PMID 32529326]; NECAP1 (BioGRID) [PMID 35271311]; NEDD8-MDP1 (BioGRID) [PMID 35271311]; NPM1 (IntAct/BioGRID) [PMID 14968112]; NPR2 (IntAct/BioGRID) [PMID 30021884]; NR2C2 (BioGRID) [PMID 30463901]; NSD2 (BioGRID) [PMID 31248990, 35271311]; NTHL1 (BioGRID) [PMID 35271311]; NTRK1 (BioGRID) [PMID 25921289]; NUCKS1 (BioGRID) [PMID 35271311]; NUP107 (BioGRID) [PMID 35271311]; NUP133 (BioGRID) [PMID 35271311]; NUP153 (BioGRID) [PMID 35271311]; NUP155 (BioGRID) [PMID 35271311]; NUP160 (BioGRID) [PMID 35271311]; NUP205 (BioGRID) [PMID 35271311]; NUP210 (BioGRID) [PMID 35271311]; NUP214 (BioGRID) [PMID 35271311]; NUP35 (BioGRID) [PMID 35271311]; NUP42 (BioGRID) [PMID 35271311]; NUP54 (BioGRID) [PMID 35271311]; NUP58 (BioGRID) [PMID 35271311]; NUP62 (BioGRID) [PMID 35271311].
NUMA1 interacts with NUP85 (BioGRID) [PMID 35271311]; NUP88 (BioGRID) [PMID 35271311]; NUP93 (BioGRID) [PMID 35271311]; NUP98 (DIP/BioGRID) [PMID 17172455, 35271311]; NUPR1 (BioGRID) [PMID 32780723]; NXF1 (BioGRID) [PMID 22658674]; OBSL1 (BioGRID) [PMID 24711643]; OGT (BioGRID) [PMID 35271311]; OTUB1 (BioGRID) [PMID 35831314]; PALS2 (BioGRID) [PMID 35271311]; PARD6B (BioGRID) [PMID 35831314]; PARP1 (BioGRID) [PMID 35013556, 35271311]; PARP2 (BioGRID) [PMID 35271311]; PBRM1 (BioGRID) [PMID 35271311]; PCLAF (BioGRID) [PMID 21628590]; PDHA1 (IntAct/BioGRID) [PMID 29128334]; PDS5A (HPRD) [PMID 11590136]; PDZD8 (BioGRID) [PMID 35271311]; PGK1 (HPRD) [PMID 16263121]; PHF10 (BioGRID) [PMID 35271311]; PHF14 (BioGRID) [PMID 35271311]; PHIP (BioGRID) [PMID 31911655, 35271311]; PIGR (BioGRID) [PMID 34638806]; PIM1 (BioGRID/HPRD) [PMID 12111331]; PINK1 (BioGRID) [PMID 31300519].
NUMA1 interacts with PKM (HPRD) [PMID 16263121]; PLEKHA4 (BioGRID) [PMID 31091453]; PNN (BioGRID) [PMID 35271311]; POGZ (BioGRID) [PMID 35271311]; POLB (BioGRID) [PMID 35271311]; POLR1G (BioGRID) [PMID 35831314]; POLR2B (BioGRID) [PMID 35271311]; POLR3G (BioGRID) [PMID 35271311]; PPP1CB (BioGRID) [PMID 35831314]; PPP1CC (BioGRID) [PMID 30344098]; PRC1 (BioGRID) [PMID 31586073]; PRDM2 (BioGRID) [PMID 35271311]; PRKDC (HPRD) [PMID 16263121]; PRKN (BioGRID) [PMID 35256949]; PRMT3 (BioGRID) [PMID 35831314]; PSAT1 (HPRD) [PMID 16263121]; PSIP1 (BioGRID) [PMID 35271311]; PSMA4 (BioGRID) [PMID 35831314]; PSMB5 (HPRD) [PMID 16263121]; PSMB7 (BioGRID) [PMID 35831314]; PWWP2A (BioGRID) [PMID 35271311]; PYHIN1 (IntAct/BioGRID) [PMID 25665578]; R3HCC1 (BioGRID) [PMID 35271311]; RAD21 (HPRD) [PMID 11590136]; RAD50 (BioGRID) [PMID 35271311].
NUMA1 interacts with RAE1 (IntAct/DIP/BioGRID) [PMID 17172455, 35271311]; RAF1 (BioGRID) [PMID 36244648]; RAI1 (BioGRID) [PMID 35271311]; RAN (BioGRID) [PMID 35271311]; RANBP2 (BioGRID) [PMID 35271311]; RANBP9 (BioGRID) [PMID 35833506]; RANGAP1 (BioGRID) [PMID 35271311]; RARA (BioGRID) [PMID 14968112]; RBBP4 (BioGRID) [PMID 35271311]; RBBP5 (BioGRID) [PMID 35271311]; RBM39 (BioGRID) [PMID 28302793]; RCC1 (BioGRID) [PMID 35271311]; RCC2 (BioGRID) [PMID 35831314]; RCOR1 (BioGRID) [PMID 35271311]; RELA (BioGRID) [PMID 35831314]; RFC5 (BioGRID) [PMID 35271311]; RGPD3 (BioGRID) [PMID 35271311]; RIBC1 (IntAct/BioGRID) [PMID 30021884]; RIF1 (BioGRID) [PMID 35271311]; RLF (BioGRID) [PMID 35271311]; RNF2 (BioGRID) [PMID 24457600]; RNF40 (BioGRID) [PMID 35831314]; RPA1 (BioGRID) [PMID 24332808, 35831314]; RPA2 (BioGRID) [PMID 24332808]; RPA3 (BioGRID) [PMID 24332808].
NUMA1 interacts with RPAP1 (BioGRID) [PMID 17643375]; RPL35A (BioGRID) [PMID 26344197]; RPL37 (BioGRID) [PMID 35831314]; RPL5 (HPRD) [PMID 16263121]; RPL7 (HPRD) [PMID 16263121]; RPLP0 (HPRD) [PMID 16263121]; RPS13 (BioGRID) [PMID 26344197]; RPS20 (BioGRID) [PMID 35831314]; RPS27A (BioGRID) [PMID 35271311]; RPS3A (HPRD) [PMID 16263121]; RPS4X (HPRD) [PMID 16263121]; RPS6 (HPRD) [PMID 16263121]; RPSA (HPRD) [PMID 16263121]; RRP1B (IntAct) [PMID 20926688]; RSF1 (BioGRID) [PMID 35271311]; RTF1 (BioGRID) [PMID 26344197]; RUVBL1 (BioGRID) [PMID 26344197]; RUVBL2 (BioGRID) [PMID 35271311]; SCARB2 (IntAct/BioGRID) [PMID 30833792]; SCARNA22 (BioGRID) [PMID 22751105]; SCOC (IntAct/BioGRID) [PMID 28514442, 33961781, 35271311]; SDR42E2 (IntAct/BioGRID) [PMID 30021884]; SERF2 (HPRD) [PMID 16263121]; SETDB1 (BioGRID) [PMID 35271311]; SHANK3 (BioGRID) [PMID 35271311].
NUMA1 interacts with SHTN1 (BioGRID) [PMID 35831314]; SIRT6 (BioGRID) [PMID 34244565]; SIRT7 (BioGRID) [PMID 22586326]; SMARCA1 (BioGRID) [PMID 35271311]; SMARCA4 (BioGRID) [PMID 35271311]; SMARCA5 (BioGRID) [PMID 35271311]; SMARCAD1 (IntAct/BioGRID) [PMID 21549307, 30021884]; SMARCB1 (BioGRID) [PMID 35271311]; SMARCE1 (BioGRID) [PMID 35271311]; SMC1A (BioGRID/HPRD) [PMID 11590136]; SMC3 (BioGRID/HPRD) [PMID 11590136]; SMS (BioGRID) [PMID 35831314]; SMURF1 (BioGRID) [PMID 23184937]; SNCA (BioGRID) [PMID 36634849]; SNRNP40 (BioGRID) [PMID 37689310]; SNX6 (BioGRID) [PMID 35831314]; SPTAN1 (HPRD) [PMID 16263121]; SRCAP (BioGRID) [PMID 35271311]; SRM (BioGRID) [PMID 35831314]; SRRM1 (BioGRID) [PMID 26344197]; SRSF3 (BioGRID) [PMID 35831314]; SSH3 (BioGRID) [PMID 35831314]; SSX2IP (IntAct/BioGRID) [PMID 26638075]; STAG1 (HPRD) [PMID 11590136]; STAG2 (HPRD) [PMID 11590136].
NUMA1 interacts with STAU1 (BioGRID) [PMID 30948266]; SUMO1 (BioGRID) [PMID 35271311]; SUMO2 (BioGRID) [PMID 19394292, 32786267]; SUV39H1 (BioGRID) [PMID 35271311]; SUV39H2 (BioGRID) [PMID 35271311]; SUZ12 (BioGRID) [PMID 24457600, 27634302, 35271311]; TAF15 (BioGRID) [PMID 29884807]; TAX1BP1 (BioGRID) [PMID 33545068]; TBK1 (IntAct) [PMID 29251827]; TCF7L2 (BioGRID) [PMID 27684187]; TCP1 (HPRD) [PMID 16263121]; TCP10L (IntAct/BioGRID) [PMID 28514442, 33961781]; TCP10L3 (BioGRID) [PMID 33961781]; TENT4B (BioGRID) [PMID 26496610]; TENT5C (BioGRID) [PMID 32963011]; TERF1 (IntAct/BioGRID) [PMID 21044950]; TERF2 (IntAct/BioGRID) [PMID 21044950]; TERF2IP (IntAct/BioGRID) [PMID 21044950, 34079125]; TIPARP (BioGRID) [PMID 35439318]; TLN1 (IntAct/BioGRID) [PMID 30021884]; TNKS (IntAct/BioGRID/HPRD) [PMID 12080061]; TNKS2 (IntAct) [PMID 12080061, 22153077]; TOP2A (BioGRID) [PMID 35271311]; TOP2B (BioGRID) [PMID 35271311]; TP53BP1 (BioGRID) [PMID 22990118].
NUMA1 interacts with TPM3 (HPRD) [PMID 16263121]; TRAF3 (IntAct) [PMID 34591642]; TRAF3IP1 (IntAct) [PMID 31413325]; TRIM28 (BioGRID) [PMID 25882849, 29955894, 35831314]; TRIM67 (BioGRID) [PMID 36215168]; TRIP12 (BioGRID) [PMID 35271311]; TSNAX (BioGRID) [PMID 35831314]; TXNIP (BioGRID) [PMID 27437069]; U2AF2 (BioGRID) [PMID 26641092]; UBA1 (HPRD) [PMID 16263121]; UBA3 (BioGRID) [PMID 35831314]; UBA6 (BioGRID) [PMID 35831314]; UBC (BioGRID) [PMID 33141564]; UBE2I (BioGRID) [PMID 35271311]; UBE4B (BioGRID) [PMID 35831314]; UBQLN4 (BioGRID) [PMID 35271311]; USP11 (BioGRID) [PMID 36490346]; USP28 (BioGRID) [PMID 34962618]; USP7 (BioGRID) [PMID 36243803]; VCP (BioGRID) [PMID 23383273]; VIRMA (BioGRID) [PMID 29507755]; VPS4B (IntAct/BioGRID) [PMID 30021884]; WDR76 (BioGRID) [PMID 27248496, 31353912, 35271311]; WDR83 (IntAct/BioGRID) [PMID 26186194, 28514442, 33961781]; WIZ (BioGRID) [PMID 35271311].
NUMA1 interacts with WRAP73 (IntAct) [PMID 26545777]; WWP2 (BioGRID) [PMID 31048545]; XPC (IntAct) [PMID 34591642]; XPO1 (HPRD) [PMID 16263121]; XRCC1 (BioGRID) [PMID 35271311]; XRCC6 (BioGRID) [PMID 30585729]; YAP1 (BioGRID) [PMID 25796446]; YEATS4 (BioGRID/HPRD) [PMID 10913114, 11521196, 33961781]; YWHAQ (BioGRID) [PMID 15161933]; YWHAZ (IntAct) [PMID 15161933]; YY1 (IntAct/BioGRID) [PMID 35140242]; ZBTB2 (BioGRID) [PMID 33301849]; ZC3H18 (BioGRID) [PMID 26344197]; ZDHHC5 (IntAct) [PMID 31402609]; ZFYVE21 (BioGRID) [PMID 20890123]; ZFYVE27 (IntAct/BioGRID) [PMID 30021884]; ZMYM3 (BioGRID) [PMID 35271311]; ZMYM4 (BioGRID) [PMID 35271311]; ZNF22 (BioGRID) [PMID 35271311]; ZNF280C (BioGRID) [PMID 35271311]; ZNF335 (IntAct) [PMID 19131338]; ZNF512 (BioGRID) [PMID 35271311]; ZRANB1 (BioGRID) [PMID 35944360].
NUMA1 is in a complex with GNAI1 (CORUM) [PMID 15537540]; GPSM2 (CORUM) [PMID 15537540].